Organism: Danio rerio
Source: Alliance of Genome Resources disease annotations
Evidence codes: IEA electronic annotation

Associated genes (2):
- oclna (occludin a): implicated via orthology, IEA based on OCLN (Hsa)
- oclnb (occludin b): implicated via orthology, IEA based on OCLN (Hsa)

Disease: pseudo-TORCH syndrome 1
A syndrome that is characterized by congenital microcephaly, intracranial calcifications, severe developmental delay, simplified gyration and polymicrogyria that has material basis in homozygous or compound heterozygous mutation in the OCLN gene on chromosome 5q13.2.
Identifier: DOID:0050656
Synonyms: band-like calcification with simplified gyration and polymicrogyria; Baraitser-Brett-Piesowicz syndrome; Baraitser-Reardon syndrome; bilateral band-like calcification with polymicrogyria; BLC-PMG; BLCPMG
Parent terms: is a autosomal recessive disease; is a microcephaly; is a Pseudo-TORCH Syndrome
